Organism: Mus musculus
Source: Enrichr library MGI Mammalian Phenotype 2017
Set type: genes associated with a phenotype

Genes (58):
Ago4, Asz1, Btrc, Ccne2, Cdk2, Cdkn2d, Cep63, Chtf18, Ctcfl, Cyp26b1, Dmc1, Dmrt1, Dmrtb1, Egr4, Ehd1, Ewsr1, Exo1, Fanca, Fancd2, Fus, Hormad1, Hormad2, Hsf2, Hsp90aa1, Hspa2,
Katnb1, M1ap, Mael, Mcph1, Mei1, Mlh1, Mlh3, Mnd1, Mov10l1, Msh4, Msh5, Ndc1, Nos2, Nxf2, Pms2, Ppp1cc, Psmc3ip, Rad21l, Ranbp9, Rec8, Spo11, Stra8, Sun1, Syce2, Syce3,
Sycp1, TAZ, Terb1, Tex11, Tex12, Tex19.1, Top3b, Ube2b

Gene list: MP:0005169 abnormal male meiosis
